Transcription factor: OLIG2 (oligodendrocyte transcription factor 2)
Species: Homo sapiens
Database: TFLink, small-scale evidence

Targets (1):
- LGR5 (leucine rich repeat containing G protein-coupled receptor 5): inferred by curator [TRRUST]; PMID 23793848, 29087512
